Organism: Mus musculus
Source: miEAA, SM2miR mature

microRNAs (1):
- mmu-miR-743a-3p

microRNA set: Hydrogen peroxide (H2O2)
